huMAP
Organism: Homo sapiens
Source: Enrichr
Each entry lists proteins that physically interact with the named protein or belong to its complex.

## AP2A1
Genes: FCHO2, AP2B1, BMP2K, PIK3C2A, AP2M1

## CYP51A1
Genes: DHRS7, EPHX1, ESYT1, THEM6, ATP2A3, SLC27A3, PDZD8

## PSMA6
Genes: PSMB3, PSME4, PSME2, FBXO7, PSMG2, PSMB9, PSMB10

## VPS35
Genes: SNX2, TBC1D5, SNX1, VPS26B, VPS29

## EIF4E
Genes: EIF4ENIF1, TPPP3, ARPC2, EIF4EBP1, ANGEL1, ARPC5, EIF4G3

## CXXC1
Genes: RBBP5, ASH2L, BOD1L1, WDR5, SETD1B

## GPT2
Genes: FH, ALDH7A1, GPHA2, GOT2, OXCT1, ADSL

## MAGOH
Genes: EIF4A3, RBM8A, PYM1, CASC3, SRSF8, LSM4, MAGOHB

## KDM1A
Genes: HDAC1, GSE1, HMG20B, HMG20A, RCOR3, RCOR1

## CALM1
Genes: MYO1C, ACTN4, TPM4, MYO5C, MYH9, SORBS2, SSH2

## NEXN
Genes: ABLIM1, MYO5C, MYH9, MYO5B, SPTBN1, CORO1C

## RETSAT
Genes: EPHX1, CYP51A1, PDE3B, THEM6, SLC27A3

## PGK2
Genes: TSFM, AK2, ENO3, TKT, GPI

## CSNK2A1
Genes: CSNK2A2, CSNK2B, CTR9, SUPT4H1, VSX1, PAF1

## PSMB2
Genes: PSMB8, PSMB3, PSME4, PSME2, FBXO7, PSMG2, PSMB9, PSMB10

## GPATCH1
Genes: XAB2, AQR, SNW1, DHX35, WDR83, SYF2

## ATP5O
Genes: TUFM, UQCRC2, ATP5F1C, ATP2A2, ATP5PF

## DSTN
Genes: ALDH5A1, MDH2, GOT2, GLRX, ATP6V1C1

## MALSU1
Genes: MRPL19, MRPL13, MRPL57, MRPL14, MRPL11

## WDR5
Genes: RBBP5, ASH2L, BOD1, BOD1L1, ATN1, FAM199X, KANSL1, KDM6A

## DBI
Genes: OXCT1, ADSL, ETFB, HSPE1, ACAT2

## ICE2
Genes: BPIFA1, ICE1, MUC5AC, MPO, CTSG

## DDX39B
Genes: LSM7, DHX38, THOC2, THOC1, THOC6, THOC5, SMNDC1, THOC7

## AIMP1
Genes: AIMP2, YTHDF2, QARS, MARS1, EEF1E1

## RARS
Genes: AIMP2, DARS1, AIMP1, QARS, MARS1, EEF1E1

## CUL3
Genes: KBTBD6, BTBD1, KCTD20, KLHL13, RBX1, KLHL42

## HIST1H1D
Genes: NPM1, RPL36AL, RPS15A, RPS23, RPS13

## CDKN1B
Genes: CCND3, CDKN1C, CDKN1A, CDK3, CKS1B, CDK2

## PGM5
Genes: HINT1, FH, FABP5, OXCT1, DBI, PDCD6IP, HSPE1, SOD1

## SMC1A
Genes: STAG1, RAD21, STAG2, CDCA5, CDC5L, WAPL, SMC3

## PPIE
Genes: AQR, RAB43, DHX8, PRPF19, CCDC12, ZNF830

## JUN
Genes: ATF2, FOSL2, ATF3, FOS, ATF7, CREB5

## PPP1R7
Genes: PPP1CC, PPP1R2, PPP1R11, PPP1CA, PPP1CB

## DYNLL1
Genes: ZMYM4, HMMR, TLK2, GLCCI1, SACK1D

## EXOSC1
Genes: EXOSC8, EXOSC7, EXOSC10, EXOSC5, MPHOSPH6

## EXOSC6
Genes: EXOSC8, EXOSC7, EXOSC10, EXOSC5, EXOSC2, MPHOSPH6, EXOSC1

## PMP2
Genes: HINT1, FH, TAGLN2, ENO1, DBI, PDCD6IP

## ABAT
Genes: QDPR, FH, HSPE1, SOD1, PGM1

## TERF2IP
Genes: DCLRE1B, ACD, TERF1, TERF2, POT1

## TFPT
Genes: YY1, INO80C, INO80E, ACTR5, NFRKB

